Organism: Homo sapiens
Source: Human Phenotype Ontology gene annotations

Genes with this phenotype in their diseases (1):
- SLC13A1 (solute carrier family 13 member 1): hyposulfatemia with skeletal dysplasia (OMIM:621654, 1/1)

Phenotype: Delayed upper limb epiphyseal ossification
A delay in the process of formation and maturation of the epiphysis of one or more long bones of the upper limbs.
Identifier: HP:0003840
Parent terms: is a Delayed epiphyseal ossification; is a Abnormal upper limb epiphysis morphology
